larval RP2 motor neuron of abdominal 4 neuromere
Drosophila melanogaster, FlyBase phenotype annotations (phenotypic class, or the anatomical structure affected)

Larval RP2 motor neuron with its soma in the abdominal 4 neuromere. It forms type Is synapses to a muscle cell of abdominal 4 lateral longitudinal muscle 1 and a muscle cell of abdominal 4 dorsal acute muscle 1 and a muscle cell of abdominal 4 dorsal oblique muscle 5 and a muscle cell of abdominal 4 dorsal transverse muscle 1 and a muscle cell of abdominal 4 dorsal oblique muscle 2 and a muscle cell of abdominal 4 dorsal acute muscle 2 and a muscle cell of abdominal 4 dorsal oblique muscle 4 and a muscle cell of abdominal 4 dorsal acute muscle 3 and a muscle cell of abdominal 4 dorsal oblique muscle 1.

Identifier: FBbt:00002211
Synonyms: A4 MNISN-Is; A4 RP2 MN; abdominal 4 dorsal motor neuron; abdominal 4 MNISN-Is; abdominal 4 RP2 MN; abdominal 4 RP2 neuron
Parent terms: is a larval abdominal 4 neuron; is a larval A1-7-innervating RP2 motor neuron

Genes whose perturbation gives this phenotype (1):
- klu (klumpfuss): klu<212lR51C> PMID:9192868
